GO Biological Process 2018
Organism: Drosophila melanogaster
Source: FlyEnrichr
Each entry lists genes annotated to a Gene Ontology biological process.

regulation of receptor-mediated endocytosis (GO:0048259): mim, cindr, Cortactin, Hip1, Uvrag, Nak
mRNA cleavage involved in mRNA processing (GO:0098787): CstF64, Fip1, Clp, Cpsf160, Cpsf73
positive regulation of blood circulation (GO:1903524): fh, Jra, Crz, vri, Sox102F
regulation of cell cycle G1/S phase transition (GO:1902806): REG, CycA, mTor, Rae1, Pa1
medium-chain fatty acid metabolic process (GO:0051791): Cyp6a8, Mcad, Egm, Hydr2, Hydr1
positive regulation of cell development (GO:0010720): Nedd4, DAAM, Myc, ari-1, Tm2, spi
RNA biosynthetic process (GO:0032774): Tbp, Taf1, lds, Prim1, aly, Taf2
regulation of DNA endoreduplication (GO:0032875): spidey, Msh6, esg, SuUR, otu, ssp, wg, PolE2
mitochondrial DNA metabolic process (GO:0032042): PolG2, mtDNA-helicase, Dref, PolG1, mtSSB
positive regulation of retinal cell programmed cell death (GO:0046670): klu, Dark, Dronc, ec, lz, wg, Drice, Strica
L-cysteine metabolic process (GO:0046439): AhcyL2, AhcyL1, Ahcy, Dark, Sardh, Gnmt
S-adenosylhomocysteine metabolic process (GO:0046498): AhcyL2, AhcyL1, Ahcy, Dark, Sardh, Gnmt
regulation of necrotic cell death (GO:0010939): Debcl, fzy, Synj, Dronc, p53
regulation of ATP metabolic process (GO:1903578): COX7A, Dg, COX7AL, COX7AL2, Tspo, Lrpprc2, N
regulation of cysteine-type endopeptidase activity involved in execution phase of apoptosis (GO:2001270): rpr, hid, Diap1, eIF3m, grim
regulation of cysteine-type endopeptidase activity (GO:2000116): viaf, rpr, Diap2, hid, HtrA2
regulation of antifungal peptide biosynthetic process (GO:0002810): cact, Dif, psh, Tl, Rel, Tehao, spz
peripheral nervous system neuron differentiation (GO:0048934): Tollo, Dif, egh, Dredd, dila, dl, Rel, Ube3a
negative regulation of cell development (GO:0010721): aos, Delta, heca, N, ed, Hs3st-B
negative regulation of nervous system development (GO:0051961): Fmr1, aos, Delta, heca, N, ed, Hs3st-B
clypeo-labral disc development (GO:0035213): pb, Dll, TfAP-2, Mnn1, wg
positive regulation of hemocyte differentiation (GO:0045612): DnaJ-1, Mlf, N, lz, wg
negative regulation of circadian rhythm (GO:0042754): Dop1R2, sand, Fbxl4, InR, trsn
response to molecule of bacterial origin (GO:0002237): Nos, psh, POSH, PGRP-SA, Jra, Dscam1, MED16
negative regulation of response to biotic stimulus (GO:0002832): puf, Stat92E, Usp2, p38a, Jra, Pli, Dsp1, scny
negative regulation of multi-organism process (GO:0043901): puf, Stat92E, Usp2, p38a, Jra, Pli, Dsp1, scny
acidic amino acid transport (GO:0015800): GC2, VGlut, GC1, Eaat1, aralar1
cardiac cell fate commitment (GO:0060911): EcR, abd-A, mid, simj, H15, Ubx
regulation of growth of symbiont in host (GO:0044126): TSG101, shrb, EcR, Vps4, Rab7, Trpml, Hexo2, Vps28
negative regulation of growth of symbiont involved in interaction with host (GO:0044146): TSG101, shrb, EcR, Vps4, Rab7, Trpml, Hexo2, Vps28
cell fate specification involved in pattern specification (GO:0060573): msk, vn, rho, salm, Egfr, ara, wg, tup
cellular modified amino acid biosynthetic process (GO:0042398): Mthfs, Cth, Gclc, Plod, Gnmt, Gclm, CG13551
protein acetylation (GO:0006473): eco, Naa40, mof, Naa35, Elp3, san
positive regulation of ATP metabolic process (GO:1903580): Pgk, sesB, bsf, Ets97D, CG9961, srl, Scox
regulation of protein ubiquitination involved in ubiquitin-dependent protein catabolic process (GO:2000058): trbl, rpr, sgg, Fbl6, Tnks, hpo, CG9951
regulation of ecdysteroid biosynthetic process (GO:0007554): eIF4EHP, fh, Ptth, Fdx2, Fdx1, ouib
positive regulation of ecdysteroid metabolic process (GO:0045966): eIF4EHP, fh, Ptth, Fdx2, Fdx1, ouib
positive regulation of steroid hormone biosynthetic process (GO:0090031): eIF4EHP, fh, Ptth, Fdx2, Fdx1, ouib
inorganic cation import across plasma membrane (GO:0098659): Fer3HCH, Nhe1, Nhe3, Nhe2, Fer1HCH, Mid1, Fer2LCH
regulation of Wnt protein secretion (GO:0061356): Snx3, dor, Flo2, Hrs, Vps35, sona, wls, mop
